bladder neck obstruction
Xenopus tropicalis, Alliance of Genome Resources disease annotations

Blocked urine flow through the bladder neck, the narrow internal urethral opening at the base of the URINARY BLADDER. Narrowing or strictures of the URETHRA can be congenital or acquired. It is often observed in males with enlarged PROSTATE glands.

Identifier: DOID:13948
Synonyms: Bladder Outlet Obstruction; obstruction of bladder neck or vesicourethral orifice; urinary bladder neck obstruction
Parent terms: is a urethral obstruction; is a bladder disease; is a urinary tract obstruction
Evidence codes: IEA electronic annotation

Associated genes (16):
- nos3 (nitric oxide synthase 3): marker via orthology, IEA based on Nos3 (Rno)
- LOC101731804 (collagenase 3-like): marker via orthology, IEA based on Mmp7 (Rno)
- mmp7 (matrix metallopeptidase 7): marker via orthology, IEA based on Mmp7 (Rno)
- col1a1 (collagen, type I, alpha 1): marker via orthology, IEA based on Col1a1 (Rno)
- optn (optineurin): marker via orthology, IEA based on Optn (Rno)
- adra1a (adrenoceptor alpha 1A): implicated via orthology, IEA based on Adra1a (Rno)
- cyp19a1 (cytochrome P450 family 19 subfamily A member 1): implicated via orthology, IEA based on CYP19A1 (Hsa)
- htr2a (5-hydroxytryptamine (serotonin) receptor 2A, G protein-coupled): marker via orthology, IEA based on Htr2a (Rno)
- eln1 (tropoelastin 1): marker via orthology, IEA based on Eln (Rno)
- sod2 (superoxide dismutase 2): marker via orthology, IEA based on Sod2 (Rno)
- hif1a (hypoxia inducible factor 1 subunit alpha): marker via orthology, IEA based on Hif1a (Rno)
- ngf (nerve growth factor): implicated via orthology, IEA based on Ngf (Rno)
- LOC116408899 (collagenase 3-like): marker via orthology, IEA based on Mmp7 (Rno)
- col3a1 (collagen, type III, alpha 1 (Ehlers-Danlos syndrome type IV, autosomal dominant)): marker via orthology, IEA based on Col3a1 (Rno)
- LOC116408605 (interstitial collagenase-like): marker via orthology, IEA based on Mmp7 (Rno)
- LOC116408897 (collagenase 3-like): marker via orthology, IEA based on Mmp7 (Rno)
